Organism: Homo sapiens
Source: miEAA, miRPathDB GO Biological process mature

microRNAs (2):
hsa-miR-145-5p, hsa-miR-29b-3p

microRNA set: integrin biosynthetic process
